Organism: Mus musculus
Source: miEAA, miRPathDB GO Biological process mature

microRNAs (1):
- mmu-miR-16-5p

microRNA set: learned vocalization behavior or vocal learning
